Organism: Xenopus laevis
Source: Gene Ontology annotations
Aspect: biological process
Evidence codes: IEA electronic annotation; IMP mutant phenotype

Genes annotated directly (2):
- cfl1.L (cofilin 1 (non-muscle) L homeolog): acts upstream of or within, IMP PMID:8603919; IEA
- cfl1.S (cofilin 1 (non-muscle) S homeolog): acts upstream of or within, IMP PMID:8603919; IEA

Genes annotated directly: acts upstream of or within, IEA (4):
cfl2.L, cfl2.S, dctn3.L, dctn3.S

Further genes annotated to more specific terms (23):
arl3.S, aurkb.L, aurkb.S, chmp4b.L, chmp4c.L, cit.L, incenp.L, lzts2.L, lzts2.S, map9.L, mtmr3.L, mtmr3.S, mtmr4.L, mtmr4.S, nusap1.L, nusap1.S, pdcd6ip.L, plk1.S, snx33.S, snx9.L, snx9.S, spast.S, zfyve26.L

GO term: cytoskeleton-dependent cytokinesis
A cytokinesis that involves the function of a set of proteins that are part of the microfilament or microtubule cytoskeleton.
Identifier: GO:0061640
Parent terms: is a cytokinesis
Child terms with annotated genes: mitotic cytokinesis (23); cleavage furrow formation (4)
